Organism: Bos taurus
Source: Gene Ontology annotations
Aspect: biological process
Evidence codes: IEA electronic annotation; ISS sequence or structural similarity

Genes annotated directly (4):
- DOCK10 (dedicator of cytokinesis 10): involved in, IEA
- TRAF3IP2 (TRAF3 interacting protein 2): involved in, IEA
- MEF2C (myocyte enhancer factor 2C): involved in, ISS
- NCKAP1L (NCK associated protein 1 like): involved in, IEA

Further genes annotated to more specific terms (1):
- TNFAIP3 (TNF alpha induced protein 3)

GO term: B cell homeostasis
The process of regulating the proliferation and elimination of B cells such that the total number of B cells within a whole or part of an organism is stable over time in the absence of an outside stimulus.
Identifier: GO:0001782
Synonyms: B lymphocyte homeostasis; B-cell homeostasis; B-lymphocyte homeostasis
Parent terms: is a lymphocyte homeostasis
Child terms with annotated genes: B-1 B cell homeostasis (1)
